PMC6514318 F1
Homo sapiens, Enrichr library PFOCR Pathways 2023

Study: PMC6514318
Set type: genes read from a pathway figure of a published paper
Resource: https://pfocr.wikipathways.org/

Genes (19):
ATG101 ATG13 BRAF DEPTOR ELK1 FGFR1 IRS1 MLST8 MTOR NF1 PDK1 PTEN RHEB RICTOR SGK1 SRF TSC1 TSC2 ULK1
